Structure: lateral entorhinal cortex
Species: Mus musculus
Database: Alliance of Genome Resources curated wild-type expression
Identifier: EMAPA:35477
Parent terms: part of entorhinal cortex; part of insular cortex
Aspect: anatomical structure

Genes expressed here (2):
- Foxg1 (forkhead box G1): (TS28, western) PMID:27224923
- Podxl (podocalyxin-like): (TS27, RNA in situ) PMID:15661640; (TS28, RNA in situ) PMID:15661640
